Organism: Homo sapiens
Source: Enrichr library DisGeNET
Set type: genes associated with a disease
Resource: https://www.disgenet.org

Genes (14):
ALB, CEACAM5, EGF, ERBB2, ESR2, HSPA5, KRAS, LAMC2, MIR200B, MTA1, MYC, NTS, UGT1A1, ZEB2

Gene list: Adenocarcinoma, metastatic
